Organism: Candida albicans SC5314
Source: Gene Ontology annotations
Aspect: molecular function
Evidence codes: IBA biological aspect of ancestor

Genes annotated directly (3):
- CAALFM_C302760CA (uncharacterized protein): enables, IBA
- CAALFM_C701400CA (uncharacterized protein): enables, IBA
- POL5 (DNA-directed DNA polymerase): enables, IBA

Further genes annotated to more specific terms (1):
CAALFM_C110920WA

GO term: rDNA binding
Binding to a DNA sequence encoding a ribosomal RNA.
Identifier: GO:0000182
Synonyms: ribosomal DNA binding
Parent terms: is a sequence-specific double-stranded DNA binding
Child terms with annotated genes: 5S rDNA binding (1)
